# luteinizing hormone receptor activity

Organism: Sus scrofa
Source: Gene Ontology annotations
Aspect: molecular function
Evidence codes: IBA biological aspect of ancestor; IEA electronic annotation; ISS sequence or structural similarity

Combining with luteinizing hormone (also called lutropin) to initiate a change in cell activity.

Genes annotated directly (1):
- LHCGR (luteinizing hormone/choriogonadotropin receptor): enables, IEA; ISS; IBA

Identifier: GO:0004964
Synonyms: LH receptor; LHR; lutropin receptor
Parent terms: is a G protein-coupled receptor activity; is a protein-hormone receptor activity
